Organism: Mus musculus
Source: MSigDB 2026.2.Mm, Mammalian Phenotype Ontology

Members (15):
Fgfr3 Lrp5 Ppib Gt(ROSA)26Sor Stim1 Dnmt3a Col1a1 Slc24a3 Sost Ppard Rab33b Mir188 Pls3 Snx10 Runx3

Gene set: MP_ABNORMAL_BONE_STIFFNESS
deviation in material stiffness (N/mm) during elastic deformation
Exact source: MP:0013636
